Organism: Mus musculus
Source: singleCellBase
Tissue: Intestine

Markers, PMID 29950724 (1):
- Mmp7 (matrix metallopeptidase 7)

Markers, PMID 31019299 (1):
Lyz1

Markers, PMID 32726617 (3):
Lyz1 Defa30 Defa17

Markers, PMID 33029001 (5):
- Defa22 (defensin, alpha, 22)
- Lyz1 (lysozyme 1)
- Ang4 (angiogenin, ribonuclease A family, member 4)
- Defa17 (defensin, alpha, 17)
- Defa24 (defensin, alpha, 24)

Cell type: Paneth cells, Intestine
Papers: Parasitic helminths induce fetal-like reversion in the intestinal stem cell niche | Self-organization and symmetry breaking in intestinal organoid development | Cycling Stem Cells Are Radioresistant and Regenerate the Intestine | Phenotypic landscape of intestinal organoid regeneration
